lymphatic malformation
Homo sapiens, GenCC gene-disease validity submissions

Identifier: MONDO:0019313

Genes (2):
- FLT4 (fms related receptor tyrosine kinase 4): supportive (autosomal dominant, Orphanet) PMID:20301417
- RORC (RAR related orphan receptor C): moderate (autosomal dominant, PanelApp Australia) PMID:26160376 PMID:32960152
